# Formation of the Early Elongation Complex

Organism: Homo sapiens
Source: Harmonizome dataset Reactome Pathways 2024
Set type: pathway
Association: protein-pathway associations from curated pathways
Measurement: association by literature curation

Genes (33):
CCNH, CDK7, CTDP1, ERCC2, ERCC3, GTF2F1, GTF2F2, GTF2H1, GTF2H2, GTF2H3, GTF2H4, GTF2H5, MNAT1, NCBP1, NCBP2, NELFA, NELFB, NELFCD, NELFE, POLR2A, POLR2B, POLR2C, POLR2D, POLR2E, POLR2F,
POLR2G, POLR2H, POLR2I, POLR2J, POLR2K, POLR2L, SUPT4H1, SUPT5H

Link: https://reactome.org/PathwayBrowser/#/R-HSA-113418
